Organism: Homo sapiens
Source: Enrichr library BioPlex 2017
Set type: proteins that physically interact with the named protein or belong to its complex
Resource: http://bioplex.hms.harvard.edu/

Genes (64):
HSPA12A, TTK, LARS2, SLC25A15, MTNAP1, PRKAG1, TUBA1C, GNAZ, SLC25A6, NEK4, TUBB1, SERPINB13, ALDH5A1, RPP38, TUBB2A, SLC25A33, DIPK1A, NR2F2, SIRAL1, MTG2, TMEM126B, DECR2, SFXN3, CDC6, DEPDC1,
IDH2, PEX16, FDXR, TUBB4A, STX7, RTL8C, BDH1, INTS5, ABHD18, MTX1, TUBB3, TRUB2, ADCK1, DHRS9, TIMM23, CHD1L, LRP1, SLC25A20, APOOL, HEATR6, TUBB8, INTS8, LGALS8, XRCC3, ATP12A,
C5AR2, NCLN, HSD17B7, PARL, C17orf75, SLC25A4, SLC25A24, GPD1L, MDN1, CDYL, TUBA1A, TUBA4A, SFXN5, ABHD17B

Gene list: C1orf85
